Organism: Homo sapiens
Source: Harmonizome dataset DrugBank Drug Targets
Set type: drug
Association: protein-drug associations by manual literature curation
Measurement: association by literature curation

Genes (12):
CYP3A4 CACNB3 CACNB2 AHR CACNA1F NR3C2 CACNA1S CACNA1C CACNB1 CACNB4 CYP3A5 CACNA1D

Set: Nimodipine
A dihydropyridine that is 1,4-dihydropyridine which is substituted by methyl groups at positions 2 and 6, a (2-methoxyethoxy)carbonyl group at position 3, a m-nitrophenyl group at position 4, and an isopropoxycarbonyl group at position 5. An L-type calcium channel blocker, it acts particularly on cerebral circulation, and is used both orally and intravenously for the prevention and treatment of subarachnoid hemorrhage from ruptured intracranial aneurysm. (Chemical Entities of Biological Interest Ontology, CHEBI_7575)
Link: http://www.drugbank.ca/drugs/DB00393
